npBAF complex
Macaca mulatta, Gene Ontology annotations

A SWI/SNF-type complex that is found in neural stem or progenitor cells, and in human contains actin and proteins encoded by the ARID1A/BAF250A or ARID1B/BAF250B, SMARCD1/BAF60A, SMARCD3/BAF60C, SMARCA2/BRM/BAF190B, SMARCA4/BRG1/BAF190A, SMARCB1/BAF47, SMARCC1/BAF155, SMARCE1/BAF57, SMARCC2/BAF170, PHF10/BAF45A, ACTL6A/BAF53A genes. The npBAF complex is essential for the self-renewal/proliferative capacity of the multipotent neural stem cells.

Identifier: GO:0071564
Parent terms: is a SWI/SNF superfamily-type complex
Aspect: cellular component
Evidence codes: IBA biological aspect of ancestor; IEA electronic annotation

Genes annotated directly (3):
- SMARCC1 (SWI/SNF related, matrix associated, actin dependent regulator of chromatin subfamily c member 1): part of, IEA; IBA
- SMARCB1 (SWI/SNF related, matrix associated, actin dependent regulator of chromatin, subfamily b, member 1): part of, IBA; IEA
- SMARCC2 (SWI/SNF related, matrix associated, actin dependent regulator of chromatin subfamily c member 2): part of, IEA; IBA

Genes annotated directly: part of, IEA (6):
SMARCD1, SMARCD3, SMARCE1, SMARCA4, ACTL6A, PHF10
